# PMC6503873-aging-11-101904-s002.xlsx-Y Vs O CON-Unique Young Up-Regulated

Organism: Homo sapiens
Source: Enrichr library Rummagene signatures
Set type: gene sets mined from supplementary tables of open-access papers
Resource: https://rummagene.com/

Labelled up (16):
- AKR1C1 (aldo-keto reductase family 1 member C1)
- AKR1C2 (aldo-keto reductase family 1 member C2)
- AKR1C3 (aldo-keto reductase family 1 member C3)
- AKR1C4 (aldo-keto reductase family 1 member C4)
- ANKRD2 (ankyrin repeat domain 2)
- DUSP4 (dual specificity phosphatase 4)
- ESRRG (estrogen related receptor gamma)
- FOS (Fos proto-oncogene, AP-1 transcription factor subunit)
- GDNF (glial cell derived neurotrophic factor)
- KBTBD8 (kelch repeat and BTB domain containing 8)
- LMCD1 (LIM and cysteine rich domains 1)
- MYOG (myogenin)
- P4HA1 (prolyl 4-hydroxylase subunit alpha 1)
- SLMAP (sarcolemma associated protein)
- SMURF1 (SMAD specific E3 ubiquitin protein ligase 1)
- ZNF385B (zinc finger protein 385B)

Study: PMC6503873
